Set: Medium chain acyl-CoA dehydrogenase deficiency ORPHA:42
Species: Homo sapiens
Database: Enrichr library Orphanet Augmented 2021
Set type: genes associated with a disease
Resource: http://www.orphadata.org/

Genes (101):
DLD ATP5PO DNAJC19 UQCRH PDHA1 NDUFA5 CHCHD3 NSL1 VDAC3 NDUFB5 FASTKD1 ACAT1 NADK2 SMIM30 TCAIM VTA1 MDH1 HADHB NDUFS1 SUCLG1 MRPS35 ETFA NDUFB3 PEX3 AK6
DDX1 CETN3 SRP9 FKBP3 ATP5PF PDHX MRPS28 PRDX3 AGL AIMP1 HDHD2 PCCB MRPL39 MRPL35 DARS1 IMPA1 METAP2 OCIAD1 MRPL1 GNPAT MRPL50 PDHB SLC30A9 RIDA GFM1
ATP5F1C SNX4 COQ5 HMGN3 USO1 HIGD1A COXFA4 HIBCH MRS2 UQCRB CCDC25 HBS1L HADHA SUCLA2 FH UQCRC2 ACADM NDUFAF4 IMMT TIMM21 ATP5PB SCP2 CBR4 MTIF2 MTCH2
ARV1 NFYB CYCS ATP5MC3 GFM2 UCHL5 MRPL19 LRRC40 LARP4 ST13 CISD1 NDUFS4 BCKDHB HADH SDHD SLC25A46 COX7C PMPCB ATPAF1 GPN3 MMUT DLAT NDUFV2 MRPS31 TMEM126B
ETFDH
